Organism: Homo sapiens
Source: ChEA3 tissue library, heart
Content: genes co-expressed with the factor in samples of this tissue

Co-expressed genes (300):
DLL3 CER1 MIXL1 HPDL EVX1 TBX6 TNS4 WNT3A DKK4 FGF17 MESP2 TBXT SHISAL2B MSGN1 NTS DLX2 LZTS1 NOTUM HMX1 SP5 RRP9 GSC GAL GAPDHP37 CHGA
MEPE TMPRSS11E MESP1 LHX1 TAGLN3 GAPDHP46 FZD10 GAPDHP44 KCNF1 PKM CAPG GRP EOMES GLIPR1L1 PDE6G CDX4 TUBB3 RIPPLY2 SLC25A22 EBI3 BCL2L12 PYCARD CCDC137 ARHGAP40 FSCN1
CYP26A1 MIR9-1HG GAPDHP63 RCE1 WNT8A PRELID1 BAX ZIC2 PFN1 PES1 RP11-44N17.1 BYSL NUDT15 CNGA4 LRRC8A MMP9 APRT ADGRB1 FKBP1B ACTG1 ACOT7 KLF16 IPO4 SLC39A1 BARX1
GAPDHP29 PYDC1 C8orf58 CLIC1 STXBP2 GPRIN1 SFN HSPA8P8 KPTN SOCS1 FUOM IER3 LIMD2 ZMYND19 GPR3 CCNE1 EPHA2 PLAU GLA TUBB2B RPSAP53 ZNF581 BSCL2 KLHL17 MAPK7
CLMB TRIP6 RHBDF1 KRT16P1 MEIS3 LLNLF-173C4.2 PISD ADRA2C LRRC42 ZNF165 CORO1B SNRPB ALYREF CDC20P1 CTD-2311M21.2 ABRACL C1orf94 DPP3 ETV4 REEP4 NME1 SPATA16 PLEKHN1 ZAP70 FGF4
BOP1 TMEM216 WDR46 VAT1 UTP18 PPP1R14B NCLN SUSD3 ECE2 CA2 PLAUR INA VARS1 RAB13 SLC4A11 KCTD5 NECAB2 SLC75A1 UPP1 CDX1 AEN RELL2 PALM3 SLC52A2 TBC1D2
L1CAM TCF7 PYCR1 TUBB2A YIF1B CTB-147C22.3 NUDT1 LYPLA2 STX3 PRELID1P1 RBP1 ACD ZYX RPL8 AC019097.7 GBX2 TMEM208 S100A11 GAREM2 F2RL1 BBC3 TRBC2 MATN3 DPM2 TRAPPC14
DBNDD1 SLC32A1 GFUS CPSF4 CDC20 MICAL1 AC018738.2 TXN PLIN3 C11orf98 OCIAD2 ARPC3 GRM4 PPP4C PSRC1 GALE RPUSD1 SEC61B SYT5 PSMB5 TOP1MT KRT16P3 IL11 LRRC3 RHEBL1
NLE1 TUBB2BP1 GNL1 ASPHD2 NPAS1 MAGEB17 SRM LGALS7B KCNS1 YWHAH CNIH2 CTAGE8 KCNQ2 NACC1 EPS8L2 BRMS1 ARHGEF16 CDK7 FTSJ1 GLMP CRMP1 ZDHHC12 METTL27 HLA-G KCNK17
RTBDN ZSWIM4 ZNF408 UBE2SP2 PRPF19 HMGA1 FOSL1 PIP5KL1 NOP2 PTPRN TRAF7 CTXN1 HSD17B14 KCNG1 ZC3H12A C10orf55 LRRC8E SMIM24 CRYBB1 SHKBP1 ALG3 PRR23D1 KIF21B PKP3 EIF5A
CDA PSMD3 GNG4 RFPL2 GAR1 AP2S1 CUZD1 R3HDM4 SLC66A1 PEDS1-UBE2V1 REXO4 PKMYT1 TEDC2 TLCD1 NGEF ARF3 SPATA2L PRR5L POP7 FBXW9 CTDP1 LSR TGIF1 RAB34 APLNR
RNPEP WDR4 KCNN4 FRMD8 NME1-NME2 BRSK2 GNPDA1 KATNB1 FBL EEIG1 WDR45B MTG1 HMGA1P1 VGF MAGED4B DBN1 FBXL6 SNRPA EIF4EBP1 CNTFR G6PC3 POLR1G EIF3I RPS2 SACK1G

Transcription factor: SNAI1 (snail family transcriptional repressor 1)
